# third pharyngeal arch artery hypoplasia

Organism: Mus musculus
Source: Mouse Genome Informatics, Mammalian Phenotype annotations of single-gene genotypes

decrease in the number of normal cells in normal arrangement in the third pharyngeal arch artery, typically resulting in decreased size

Genes whose perturbation gives this phenotype (2):
- Fgf8 (fibroblast growth factor 8): Fgf8<tm1Mrc>/Fgf8<tm3Mrc> PMID:14623825
- Pax9 (paired box 9): Pax9<tm1Rbal>/Pax9<tm1Rbal> PMID:34615475

Identifier: MP:0030336
Synonyms: hypoplastic third aortic arch artery; hypoplastic third branchial arch artery; hypoplastic third PAA; hypoplastic third pharyngeal arch artery
Parent terms: is a abnormal third pharyngeal arch artery morphology; is a pharyngeal arch artery hypoplasia
